Gene list: MP_ABNORMAL_TRACHEAL_CARTILAGE_MORPHOLOGY
Species: Mus musculus
Database: MSigDB 2026.2.Mm, Mammalian Phenotype Ontology
Description: any structural anomaly of the cartilaginous structures that support the trachea and prevent it from collapsing
Exact source: MP:0003120

Members (27):
Notum, Arsb, Rarg, Zfhx4, Hoxa5, Fgfr2, Pax9, Shh, Fbn1, Col11a1, Kl, Gli2, Traf4, Bmper, Rspo2, Trps1, Nkx2-1, Cacna1h, Wnt5a, Mgp, Fstl1, Rara, Ano1, Sox9, Acan,
Aldh1a2, Foxc1
